Organism: Rattus norvegicus
Source: Rat Genome Database disease ontology annotations
Evidence codes: ISO sequence orthology

Genes annotated directly (2):
- Fos (Fos proto-oncogene, AP-1 transcription factor subunit): ISO from CTD PMID:7739708
- Trim37 (tripartite motif-containing 37): ISO from CTD PMID:14757854

Further genes annotated to more specific terms (5):
- Bckdk (branched chain ketoacid dehydrogenase kinase)
- Gnas (GNAS complex locus)
- Igfbp3 (insulin-like growth factor binding protein 3)
- Rit1 (Ras-like without CAAX 1)
- Sh3bp2 (SH3-domain binding protein 2)

Disease: Fibrous Dysplasia of Bone
A disease of bone marked by thinning of the cortex by fibrous tissue containing bony spicules, producing pain, disability, and gradually increasing deformity. Only one bone may be involved (FIBROUS DYSPLASIA, MONOSTOTIC) or several (FIBROUS DYSPLASIA, POLYOSTOTIC).
Identifier: DOID:9008267
Synonyms: Bone Fibrous Dysplasia; Bone Fibrous Dysplasias; Osteitis Fibrosa Disseminata
Parent terms: is a osteochondrodysplasia
Child terms with annotated genes: cherubism (2); McCune Albright syndrome (2); Monostotic Fibrous Dysplasia (1)
